# Guanine

Organism: Homo sapiens
Source: Harmonizome dataset HMDB Metabolites of Enzymes
Set type: metabolite
Association: protein-metabolite associations by manual literature curation
Measurement: association by literature curation

A 2-aminopurine carrying a 6-oxo substituent. (Chemical Entities of Biological Interest Ontology, CHEBI_16235)

Genes (10):
- APRT (adenine phosphoribosyltransferase)
- GCH1 (GTP cyclohydrolase 1)
- GDA (guanine deaminase)
- GNAI1 (G protein subunit alpha i1)
- GNAQ (G protein subunit alpha q)
- GNAS (GNAS complex locus)
- HPRT1 (hypoxanthine phosphoribosyltransferase 1)
- PNP (purine nucleoside phosphorylase)
- QTRT1 (queuine tRNA-ribosyltransferase catalytic subunit 1)
- QTRT2 (queuine tRNA-ribosyltransferase accessory subunit 2)

Link: http://www.hmdb.ca/metabolites/HMDB00132
